Organism: Mus musculus
Source: miEAA, miRTarBase mature

microRNAs (9):
mmu-miR-223-3p mmu-miR-23b-3p mmu-miR-181a-5p mmu-miR-541-5p mmu-miR-758-3p mmu-miR-19b-3p mmu-miR-297a-5p mmu-miR-26a-5p mmu-miR-23a-3p

microRNA set: Celf1
